# abdominal obesity-metabolic syndrome

Organism: Homo sapiens
Source: Alliance of Genome Resources disease annotations
Evidence codes: IEA electronic annotation

A syndrome that is characterized by abdominal obesity, blood lipid disorders, inflammation, insulin resistance or full-blown diabetes, and increased risk of developing cardiovascular disease.

Associated genes (12):
- NEIL1 (nei like DNA glycosylase 1): implicated via orthology, IEA based on Neil1 (Mmu)
- DDX5 (DEAD-box helicase 5): implicated via orthology, IEA based on DBP2 (Sce)
- ACSM3 (acyl-CoA synthetase medium chain family member 3): implicated via orthology, IEA based on Acsm3 (Mmu)
- DDX17 (DEAD-box helicase 17): implicated via orthology, IEA based on DBP2 (Sce)
- PRKCI (protein kinase C iota): implicated via orthology, IEA based on Prkci (Mmu)
- GUCY2C (guanylate cyclase 2C): implicated via orthology, IEA based on Gucy2c (Mmu)
- PPARG (peroxisome proliferator activated receptor gamma): implicated via orthology, IEA based on Pparg (Mmu)
- PPARGC1A (PPARG coactivator 1 alpha): marker via orthology, IEA based on Ppargc1a (Rno)
- CTF1 (cardiotrophin 1): implicated via orthology, IEA based on Ctf1 (Mmu)
- LEP (leptin): implicated via orthology, IEA based on Lep (Mmu)
- SLC2A9 (solute carrier family 2 member 9): implicated via orthology, IEA based on Slc2a9 (Mmu)
- SIRT3 (sirtuin 3): implicated via orthology, IEA based on Sirt3 (Mmu)

Further genes annotated to more specific terms (11):
- TMEM18 (transmembrane protein 18)
- TP53INP1 (tumor protein p53 inducible nuclear protein 1)
- FADD (Fas associated via death domain)
- BAX (BCL2 associated X, apoptosis regulator)
- LPL (lipoprotein lipase)
- ATP2A2 (ATPase sarcoplasmic/endoplasmic reticulum Ca2+ transporting 2)
- DYRK1B (dual specificity tyrosine phosphorylation regulated kinase 1B)
- FAS (Fas cell surface death receptor)
- CELA2A (chymotrypsin like elastase 2A)
- HSD11B1 (hydroxysteroid 11-beta dehydrogenase 1)
- BCL2 (BCL2 apoptosis regulator)

Identifier: DOID:0060611
Parent terms: is a autosomal dominant disease; is a Metabolic Syndrome; is a Abdominal Obesity
Child terms with annotated genes: abdominal obesity-metabolic syndrome 3 (1); abdominal obesity-metabolic syndrome 4 (1); abdominal obesity-metabolic syndrome 1 (10)
